fibroblast (part 1 of 2)
Homo sapiens, Harmonizome dataset TISSUES Text-mining Tissue Protein Expression Evidence Scores

A connective-tissue cell of mesenchymal origin that secretes proteins and especially molecular collagen from which the extracellular fibrillar matrix of connective tissue forms. (BRENDA Tissue and Enzyme Source Ontology, BTO_0000452)

Set type: tissue
Association: protein-tissue associations from automated text-mining of biomedical literature
Measurement: association by text-mining

Genes (5854):
FN1, TGFB1, MMP1, COL1A2, SRC, FGF2, TP53, FGF1, CCN2, MMP2, IL1B, TNF, JUN, HRAS, AKT1, ALPL, ALPG, ALPP, TIMP1, INS, TBX1, IGF1, MMP3, SMAD2, KLF4,
CD34, IL1A, FOS, MMP9, VCL, COL1A1, GLB1, IL6, CDKN1A, TNC, PDGFB, DCN, CD44, BGLAP, SMAD3, FGF7, ATM, TIMP2, BMP2, NANOG, CDH1, RUNX2, CDKN2A, MMP14, ELN,
CASP3, FGFR1, FGFR2, CDK2, PLG, HPRT1, ZHX2, XPA, PTGS2, PCNA, CDC42, CCND1, MMP13, SPP1, MYC, RAC1, H2AX, RAC3, THY1, INSR, ALK, FBN1, SOX2, CD68, EGFR,
XPC, LDLR, GBA1, PXN, MAPK8, NGF, ALB, CAT, KNG1, TGFB2, ARSA, MDM2, ICAM1, SMAD7, MYOD1, CCL2, VEGFA, IFNA1, NPC1, CDK4, SOD2, GJA1, PPARG, LOX, ACTG1,
COL3A1, AR, S100A4, BGN, IFNB1, MAPK14, TERT, GRB2, SEBOX, STAT3, PARP1, MTOR, LMNA, ACTB, SPARC, PSMC6, HEXA, WRN, HGF, VCAN, TF, PLAU, M6PR, FGF4, BAX,
PEPD, CSF2, SERPINH1, HBA1, CXCL8, CAV1, NFKBIA, IBSP, PRKDC, HBA2, HSPA4, CALD1, CRK, BSG, CDH2, ACP3, PTPN11, H3-3B, H3-3A, SRF, PTH, H3-7, GCG, IDUA, IGF1R,
CD4, SP7, GRP, BMP4, TNFRSF11B, TPM1, CXCL12, TGFB3, COL7A1, NR3C1, VCAM1, ERCC2, FGF10, GNPAT, STAT1, CTSD, ANXA5, MET, THBS1, SDC4, IGFBP3, ESR1, MAPK3, TIMP3, PDGFRB,
RELA, SDC2, MMP11, HAS2, APOB, CTSB, TGFBR2, F8, KRAS, IGF2, SERPINE1, PLAAT4, SMAD4, PTEN, EDN1, ACAN, GAA, APOE, BMP7, DNAH8, CD40, MMP8, FGFR4, MMP7, FGFR3,
CREB1, TGFBR1, TSC2, EIF2S1, IRS1, EGR1, SHH, LPA, ARSH, CASP8, CALM2, CALM1, CALM3, GUSB, HIF1A, CDK1, WNT3A, HEXB, TLR4, ATG5, HMGCR, FYN, IL4, DECR1, PCCB,
ADCY2, CTSL, RB1, CD40LG, IL2, EDA, MAPK9, HDAC9, CTSS, PTPN3, TOP1, SMPD1, MYOG, ITGA2, NPC2, TLR2, HMOX1, LYZ, PRKN, RAD51, RASA1, FOSL1, ABCD1, GIN1, HSF1,
CDKN1B, MRE11, IVL, IRF3, EIF2AK3, GDF6, HLA-B, JAK2, GALNS, ABL1, TSPO, RNASEH2A, NF1, DPP4, REL, CBL, ERCC5, PDGFRA, RPS6, TLR3, PTPN12, SERPINE2, ERBB2, ODC1, TFRC,
CXCL10, CCN1, IGFBP5, MMUT, ITGA5, CDK6, GADD45A, TAGLN, HBEGF, PLA2G1B, VWF, CSK, OSM, FUT4, CHEK1, GSN, ITGB1, NES, NGFR, DNM2, DHFR, ABCA1, IGF2R, PLCG1, ETS1,
HLCS, F2R, SMN2, EMD, CDH11, ACADVL, JUND, FGF5, FMOD, GPX1, CCL13, FGF19, MYOCD, G6PD, CSN1S1, SRSF1, ASAH1, PSEN1, ZYX, FGF9, RPS6KB1, FBLN5, ACE, GSTA4, GSTA1,
CASP9, GSTA2, MCF2, LUM, GAPDH, SMN1, NRAS, DNTT, SLC2A1, POU5F1, E2F4, LTBP1, GFAP, FTH1, GSTA3, FANCD2, SOX9, LPO, PTHLH, TNFRSF1A, STS, NOTCH1, ENGASE, RIGI, DNMT1,
CCNB1, H4C13, H4C16, PTPRD, NAGLU, H4C3, H4C2, H4C1, H4C6, H4C5, H4C4, H4C12, H4C11, H4C9, H4C8, H4C15, H4C14, PYY, TSHR, ILK, IDS, MMP10, CXCL1, DES, GPX4,
PTK2, LIG4, PTGS1, FTL, BMP1, GPX5, APRT, IL3, NOX4, ADA, DDB1, RNASEL, SGSH, LIG1, FGF8, VDR, GATA4, CTSA, FXN, PDGFA, CSF1, PLEK, IRF1, TYR, SIRT1,
FLG, PML, HAS3, DDR2, PDHA1, TRAF3, KITLG, HSP90AA1, DDIT3, BCL2L1, TJP1, APAF1, SLC25A17, COL6A2, CSF1R, HDAC1, MCAM, HAS1, APOA1, ATF4, FBLN2, LAMP2, GALC, THBS2, MYT1L,
NT5E, MSX2, TNFSF11, PLOD2, SDC1, PSAP, XRCC6, MCOLN1, NOG, ERCC4, IGFBP1, CALR, ERVW-1, MMD, CMA1, GLI1, IL13, SPRY1, SCP2, PTER, HYAL2, MYB, MTR, FBN2, IL1RN,
MRC2, PMM2, HMGCL, SLC17A5, CTTN, PTGES, SKP2, LGALS3, DNMT3B, TAC1, ADAM17, IL17A, POLH, PLAT, ACTA1, PEX1, JUNB, RAD50, PROM1, CCL5, MARCKS, ARSB, TNFSF10, PC, MYH11,
ALDH3A2, FANCA, TICAM2, FLT1, EIF4EBP1, ITGA6, MBTPS1, MMAA, STAT6, GLA, F3, ENO2, LAMP1, PTCH1, BCL2, ZMPSTE24, MPI, ELANE, POU5F1B, ACAT1, SP1, NID1, TUBA1A, COL6A1, AGA,
PDPN, AREG, ATP7A, TRAF6, FES, PTPN1, CCN4, ITGA4, JAK1, PTS, NPPA, COL6A3, NECTIN1, EDNRA, PCCA, CLOCK, ERN1, PGR, FBLL1, EZR, TYMS, FRS2, TPM2, ANG, UNG,
CTNNB1, TGM2, KERA, PTGER4, HNF4A, CTSK, ARHGAP35, TFG, COL5A1, HADHA, HSD17B4, MEF2C, MAN2B1, CDC25A, ANXA2, BDNF, IRF7, CDC6, TYRO3, FASLG, LPL, SMTN, IKBKB, RIPK1, PDGFC,
OGG1, GALK1, MMP12, PGK1, KRT18, RAC2, ADRB2, FGFBP1, XBP1, CCL7, IDO1, LGALS1, GSS, SKI, LTBP2, LCK, GYPC, MYLK, CCL3, F2RL1, TNS1, ADM, MSN, REV3L, GSK3B,
BRCA1, MME, ABCD2, GLP1R, DKK1, ANGPT1, PLOD1, GCDH, RELB, KEAP1, LTF, MRTFA, CD58, CALCA, LTBP4, CCL11, COL5A2, NQO1, BCKDHA, GPI, CA9, HACD1, RECQL4, S100A9, GAN,
STAT2, NCAM1, NDUFA1, PF4, NOS3, LEP, MMACHC, NPM1, RET, FADD, PSEN2, KRT14, HMGB1, PER2, PTPA, PLK1, KRT10, ING1, ETS2, HLA-A, ARRB1, TPM3, FAH, TIAM1, PPBP,
ATIC, CD248, NFIX, MAP2K4, SPRY2, PAK1, ID1, KDR, LOXL2, PEX6, KRT8, PLA2G4A, TNXA, TNXB, IRS2, FBL, ITGAM, NFE2L2, POSTN, XPO1, PKM, AGTR1, LMNB1, MYD88, TAB1,
TYMP, VASP, XRCC4, RALA, NFIC, CYP1A1, LTBP3, MBP, IFNG, FAP, WNT10B, MAP2, MAP3K5, OCRL, DHDH, WNT5A, TAT, MGAM, SMO, MYF5, EIF4E, BCL2L11, RPS6KA5, AHR, TCN2,
SKP1, CYP1B1, ROS1, IL10, BECN1, IFNA2, MAPK1, RALGDS, IGFBP6, CARD17P, IGFBP2, KAT5, CEBPD, FGF23, PURB, MMADHC, PLOD3, JAG1, DDB2, GM2A, SURF1, B2M, FGF17, LAMB2, GPR119,
IL33, CDH5, THRA, ARRB2, BIRC5, E2F3, NAGA, FOSB, HSPA8, CXCL5, PEX12, PTN, CRABP2, BMP6, FGF21, IGFBP4, MAP2K1, MYF6, COQ2, RDX, CCND3, GNA15, CPT2, HYAL1, RAB1B,
RAP2B, TXN, SELE, FLII, CEBPB, MIF, SAR1A, GNA11, KRT3, ADAM10, APP, TGFBI, FGF6, MAP2K3, TNFRSF1B, PPARA, NPS, PGF, TGFBR3, P3H1, TRADD, ISG15, B3GAT1, E2F1, ADAM33,
MFN2, MVK, MSH2, FABP4, SLC6A8, MKI67, CXCL11, HDAC2, FST, PLIN1, ANPEP, ARF3, CD80, CSN2, SP100, SFN, GPC1, MAP4, CTSG, PLK2, NTF3, SLC25A16, HEXD, YBX1, ATG7,
CAPNS1, CD9, TLR9, SPAM1, TDP1, CDC25C, TSKU, ETFDH, GALT, TPP1, EFEMP2, FGF3, SRY, FURIN, GRB10, PIK3CA, PFKM, PDGFD, CCL20, TPM4, HSPA9, MGAT4C, ERCC1, DAXX, RRM2B,
BCAR1, RNASE1, SOCS3, OCLN, CFB, ADK, MITF, BANF1, ITGAV, WNT1, ASL, SPR, NFAT5, AKT2, NEU3, IL11, S100A6, MECP2, ACTA2, FANCC, ITGA11, CCL8, C1S, PLK3, ERBB3,
NF2, LTA, CBS, COL2A1, RHOB, ARHGAP1, CENPV, NFIB, COMP, GDNF, PCOLCE, SERPINA1, CREBBP, PEX2, AFP, CSNK2A1, COL18A1, ICMT, TBX5, DLX5, MYBL2, ITGA3, TFPI, PALLD, DLK1,
IKBKG, IL6R, PRKAR1A, MX1, DLD, GHR, MDK, CD163, GLI2, SFRP1, GAS1, ANXA6, STC1, KL, DNASE1, LGALS4, ITGB3, RCE1, GPBAR1, IL32, PEX7, FBLN1, EWSR1, CXCL6, CIITA,
TNFRSF12A, ACO2, FOXO1, TGM1, RAPGEF1, HLA-C, ETV4, IFIT2, POMC, CAPN2, NFIA, CAV2, SFTPC, SUV39H1, KLF10, AK6, SMARCA4, CNTLN, ASS1, KSR1, ISG20, CFTR, ATF3, COG7, TIMP4,
LTBR, RRAS, AZU1, TSG101, SST, CDK20, CRTAP, BDP1, PKLR, MAPT, P4HB, TYK2, CRKL, C1R, EIF2AK4, EEF2, BMI1, MANBA, TERF1, CD79A, DNMT3A, ATF6, FOXM1, ESR2, DLL1,
CASR, SERPINB2, NBN, MIR21, EREG, BRCA2, FBRS, GIP, BMP3, MSTN, SERPINF1, RICTOR, SQSTM1, GSR, ELAVL1, CCL21, KAT2B, CUL1, ITGB2, MAF, ITGAL, ROCK1, BDKRB1, XIAP, DSP,
GNPTG, AIFM1, PNP, FOXO4, PIK3CB, SLC35A2, LAP3, PRKD1, CXCL9, PTGDS, KRT5, C1QBP, XRCC1, STK11, CLIC4, MAX, JDP2, NSMAF, KHDRBS1, LIG3, AP1AR, KRT1, RPS6KA3, EZH2, SMPD2,
CTF1, WARS1, SCARB1, KRT19, ACKR1, PCGF2, CDK7, OGN, HMGA2, CTRL, BOLA3, MCM7, TAFAZZIN, SERPINA4, CLN3, IL2RA, WNT2, CCNA2, IL1R1, DMD, JUP, NOS2, ACADS, BUB1B, CAV3,
HUS1, ADAMTS4, IQGAP1, PGM1, DCTN1, PRPS1, FSCN1, CLNS1A, PTPRN2, FRZB, AXIN1, ACAD8, TFPI2, IRF9, YES1, NCSTN, PEX16, CCR2, APOA2, IFI16, RHEB, ATF2, NR3C2, POLDIP3, PRC1,
FMR1, H2AC18, H2AC19, H2AC20, GDF5, LDHB, CCR5, JAG2, ADAM9, TSC1, SPHK1, NPPC, DUSP6, RAD9A, SERPINB1, HMMR, MYEF2, GOT2, ADAM12, CD86, MAVS, NDUFS1, HPSE, PIN1, CDX2,
SOD3, RAB10, BCR, LCAT, KRT7, LATS1, PDLIM7, HSPD1, ANXA1, SYP, PLK4, MLH1, NPTN, TH, SNAI1, COL13A1, USH2A, CLDN7, RAD18, GREM1, VEGFC, IRAK1, CCL17, PPIB, ID2,
SMAD6, TMSB4X, ITGB4, PTGES3, MECOM, ITGB8, MCM8, MAPK11, TOP3A, HTT, PHEX, APH1A, CLDN1, RBM23, LOXL3, MYDGF, UGDH, KDM2B, SERPINC1, ASCL1, MGMT, HCK, CXCL2, MPO, MCAT,
EEF1A1, GNAQ, MRPS22, ACAA1, TFAP2A, NREP, TAF8, FH, MAPKAPK2, ZEB1, CHKA, RMND5A, FUS, SUN1, FASN, FEN1, MMP25, MFN1, BCKDHB, SOS1, CXCR3, CUL7, CNTF, TBX18, MED1,
UTS2, MCRIP2, DIABLO, SCO1, SIRPA, PRL, CTCF, GUCY2C, CD36, AMELY, MNT, NPR1, MB, ITGB6, SLC20A2, SCARB2, POLG, SHKBP1, CD55, DNM1L, NR1I2, ATOX1, HMGN1, EEF1A1P6, F2,
MAP3K7, CAST, TNMD, AMELX, LDHA, TNNT2, MFAP2, RECK, ANK1, CCN5, CLTC, MRC1, PLD1, HNRNPU, CS, HSPA5, NOTCH3, CLU, VIM, LOXL4, VAV1, HPS6, NOTCH4, BMPR2, MDM4,
CCL18, AGT, BNIP3, XRCC5, AGER, IHH, PHYH, GNPTAB, PITPNA, CYP2B6, FLNA, TRIM23, MYL12A, CAVIN1, MAPK8IP2, UGT1A3, TKT, AKAP13, ARID3A, GCLC, UGT1A9, IARS1, ITGA1, HLA-E, NDUFAF2,
PLIN2, C5AR1, HDAC6, IRF2, FKBP4, TMEM70, SCO2, HPS3, CXCR4, HMGA1, LEF1, UGT1A10, NFKBIB, RACK1, ISCU, RBP1, ARHGEF7, ITGB7, CRY1, CD74, PPP2CA, BMPR1A, PI3, NOX1, MNX1,
TEN1, UGT1A1, COX19, YY1, ULK1, MYH6, KMT5B, PEX13, ADAMTS5, LRP6, CCN3, ATR, UGT1A4, GAS6, MIB1, FGF11, RARRES1, NDUFS4, ACAD9, RAD17, AURKB, TWIST1, LMAN1, CD46, FGR,
CHGA, DHCR7, CSH2, XRCC2, MDC1, STAT5B, BCAN, CANX, UGT1A7, POLL, RFX5, NHERF2, KDM6B, CRYAB, RARG, EIF4EBP2, TEAD2, PFN1, ERBB4, AXIN2, COG1, CCND2, TECPR2, UGT1A8, UGT1A5,
IL7, KRT13, PEX3, OPA1, MORF4, ADRA1B, PKN1, COL14A1, PDE4A, NOD1, ABCC6, ARHGDIA, GLP2R, AKAP12, PRDX1, SFRP2, HLA-G, CDKN2AIP, LORICRIN, TG, ROCK1P1, LRP5, PRDX5, HELLS, UBE3A,
RBPJ, RMND1, FGF13, TRPM7, GJC1, CIRBP, CTSC, NUCLEOLIN, BUB1, P4HA1, NTF4, HSD17B1P1, DUSP1, HDGF, EFS, REN, PAX6, ELOVL1, NDUFAF6, CNN1, SLC16A3, FMN1, ESAM, LOXL1, IVD,
NDN, CADM1, WT1, MCCC1, PDHB, DUT, MESP1, SPTA1, KRT16, RAD23B, CYGB, PTK2B, ERCC6, ENO1, TCF3, CXCL16, FBXW8, SERPIND1, AGO2, CTNND1, SKAP2, MCM3, PTH1R, NHERF1, HPS5,
PLD2, SEC23A, SRI, OPA3, RGPD3, MGP, SERPINB6, SNRPN, CCR3, SESN1, G3BP1, NFATC1, PMP22, SIRT3, SMS, EPS8, TFAM, ABCD3, COL4A5, CHIT1, ABCG2, NCOA6, TBK1, PEX26, QSOX1,
FBXW7, SAG, RPS27A, PPM1D, EPCAM, CREB3L2, EP400, RAB13, MXI1, SUMF1, MYCN, RXFP1, NPNT, PINK1, HNRNPA1, PPP1CA, SMURF1, UBE2H, WAS, AFDN, PTPRC, CDKN1C, MC1R, CAMP, IKBKE,
DNAJB1, CDT1, ZMYND11, SRSF2, RANBP2, ID3, CCL26, PMS2, GJB6, PHB1, ABCB1, COPS5, POLM, DPPA5, ESF1, EGR2, TLR7, CASP7, MCEE, HOXC8, GTF2H5, IGFBP7, DDR1, CXCR2, F9,
TPI1, CXCL13, ACVR1, CORIN, UBC, HPX, CASP2, CA2, CDSN, BMAL1, MCM2, HNRNPC, RAMP2, SREBF1, MIR146A, FGF16, XRCC3, RARS1, CYP1A2, PBX1, PITPNB, VAV2, IL18, SFRP4, CX3CL1,
PCSK9, MAP1LC3B, PLA2G2A, NEU1, NDST1, HSPA1B, ARF6, PSG5, RAD51C, GIT1, TGOLN2, DKK3, QDPR, NDRG1, GSTM2, HNF1A, ADORA2A, MATN2, PPARD, GATA6, AXL, PPY, HPS1, SPHAR, GPNMB,
KLB, MKNK2, NMB, RCAN2, COL4A1, DCLRE1C, FIG4, SLC26A2, SUCLG2, SMAD5, ENG, CYP19A1, CD38, MTHFR, MT2A, WWTR1, GAS2, MCRS1, CRP, EIF2AK2, E2F5, B4GALT7, MMP16, DVL1, EI24,
ICAM2, CSRP2, RAG2, MEFV, LEMD3, ALDH3A1, PFN4, MYO18A, BTD, CD19, POU3F2, MBNL1, PFN2, SLC16A4, MGAT5, MICALL2, LRPAP1, PPP1R12A, FLI1, NUPR1, DGUOK, THBS4, FKBP10, SERPINB8, SRRM1,
FGF12, VIP, SMARCA2, NOD2, STING1, DOCK1, SFTPB, RAP1A, DICER1, AATF, CFD, TCF4, NPTX2, CCL4, CR1, RBP2, CRYAA, IRAK4, FOXG1, DYNC2H1, PPIG, SUFU, CCR7, HDAC3, SGK1,
EPHX1, HOXA5, CD59, LMNB2, MYH9, AFG3L2, CDKN2B, APOD, NDUFAF5, COX10, XYLT1, CHAT, PTPN2, UBTF, ALG3, UBB, DHX33, S100A8, IMMT, ACHE, PRKD3, SLC6A6, RECQL5, ACO1, GMNN,
CRYZ, DCK, ANXA4, RGL2, MFAP5, BTC, BTG2, AP3B1, THPO, ISL1, FOXA3, FECH, HIRA, APEH, ADAMTS1, SLC25A20, PFKFB3, PTGIR, HLA-DRB1, SYK, THBD, IFNAR2, HK1, TRRAP, GRPR,
EML4, CCR1, MEF2A, PEX19, APLP2, TSLP, CHI3L1, CP, DAG1, EXO1, PRF1, EVPL, STX2, HIBCH, SC5D, ALOX5, FLT3, HIP1, RGS2, CCNE1, MARK2, ADRA1A, DBN1, COG8, CHST11,
MLANA, PYCR1, OGA, MYCL, CDK9, MAZ, MTAP, HNRNPDL, FSTL1, NUMA1, SPG7, SMURF2, ARHGAP5, THRB, COX14, COA5, INAFM1, CDKN2D, RAMP3, MEOX2, MSH6, GAB1, S100A11, CNN2, NTS,
CISH, GSTP1, PIK3CD, NDUFAF1, NFU1, BDKRB2, CYBA, POT1, ROCK2, MAP4K5, SRM, PMEL, PRNP, NRG1, ZMIZ1, SOCS1, LPP, GBE1, S1PR2, PAX3, DENND4A, NEUROD1, LEFTY2, HSD3B1, HMBS,
ENPP2, CBX5, PRPS2, OXCT1, TBX2, PTGES2, RECQL, MUC1, RUNX1T1, SLC45A2, DPP9, GCNT2, WWOX, EPS15, MYLK3, SP3, PLTP, TJP2, MCM4, VEGFD, APPL1, ADRA1D, SIRT6, USF1, DYRK1A,
MSH3, SLK, RAPGEF3, ARHGEF1, HAT1, TFEB, RDH11, GGT1, ACTG2, HADH, LAX1, CXCL14, IL2RG, INPPL1, MCF2L, RFX1, CDC25B, TIE1, LYN, GRAP2, CD63, ADAMTSL2, KIT, HGFAC, CFL1,
PRG4, GDF2, ERCC3, LYVE1, VDAC3, ARSD, ACAA2, FKBP1A, ERG, UQCC3, ARHGEF33, TIMM21, DYNAP, TYRP1, H2AC8, H2AC4, JAK3, PRP4K, UQCRFS1, HRH1, TBX3, COXFA4L2, RASGRP1, NCF4, CLSPN,
KLF5, FHL2, SP6, CARM1, SYT7, PPFIBP1, LSP1, SNAI2, AUH, SPINK5, ACOX1, APBB1, GCH1, GATA2, SLC38A2, PPIF, UBR2, HYOU1, TLK1, PARP2, AQP3, PPP5C, HSP90B1, SWAP70, CD3D,
NABP2, COX20, ADAMTS3, ADIPOR1, LIMK2, PCNT, PDPK1, SULF1, PPM1A, PPT1, STAT5A, OLR1, MSX1, MIER1, KMT5C, LIMK1, DSPP, TNFRSF14, OAT, RPS6KA1, EPOR, HGSNAT, MIR17, ABI1, ETHE1,
LPAR2, TAP1, COX15, ADAM15, TAF4, PYGB, CPB1, OR4Q3, SARS1, PAK2, ARAF, PYGL, MMAB, TAF2, PDIA3, HSF2, GLI3, ATG3, RB1CC1, MARK3, FGFR1OP2, SMG1, PTPRH, CETP, GUK1,
SLC7A7, HDAC11, APLP1, EIF4B, PYGM, DDIT4, MIR145, RIPK3, NCK1, HMGB3, IFIT1, BNIP3L, RNASE3, CASP6, ACVR1B, VDAC1, DMPK, CD69, FBXO7, F10, FOXP2, MACROH2A2, SIAH1, ARHGEF28, NRF1,
FBXO17, PCSK1, STK4, ARSL, PNPLA2, ABCB4, GTF2H4, TEK, PLA2G10, OPLAH, BACE1, ATP13A2, TLR1, B3GAT3, EEA1, TLR5, NCOA2, ANGPT2, ALPI, HTRA1, SYNE3, MEPE, FBXL4, OSMR, FANCB,
CD177, TK1, TP53INP1, ITGA2B, HAND1, OR11A1, GRN, AMBP, CDC20, CSH1, TRIM2, HAND2, ECM2, AIMP1, SOST, CENPA, EPO, TXNIP, IFT172, CYP27A1, PREP, CLASP2, CUL4A, DPP8, ADCY6,
AMFR, TRAF2, SPTB, AMD1, S1PR3, GYG2, AHCY, DPPA2, TBP, PPAT, LRRK2, HINT1, PPP3CB, TEF, PPP6C, PDCD4, WIPI1, NEK1, CLN8, FAXDC2, PRMT5, CAPN1, HSPA1A, FCGR1A, ADAM19,
PDSS2, CDA, KCNN4, BHLHE40, UBA52, AK2, GMFB, ACTN4, ASPA, CALCRL, TOMM20, BLM, DUSP4, MT3, FGF22, GCNT4, LCN2, UBR5, NLRP3, EP300, SCG2, E4F1, GADD45B, RNF31, SMUG1,
PPP3CC, PTPRA, NAMPT, PSME4, NFYA, MIR31, CDC7, TIA1, CHRD, PTX3, CYP2E1, PPP1CC, ITGA8, LY96, NPR3, FOXN1, EDN3, CGGBP1, PPP2CB, RAG1, EDNRB, KLRK1, HS6ST2, TLL1, FGFRL1,
BAMBI, RETNLB, CCN6, CEMP1, XYLT2, AQP1, SH3GLB1, MACROH2A1, RAD52, SHB, CSF2RA, PRKG1, VAC14, OGT, AIRE, HCFC1, AP2B1, AKT3, NRP1, CRY2, ACP2, IL17RC, PAPPA, PTOV1, MAP3K11,
SUCLA2, VIL1, CPA6, ULK2, P4HTM, APTX, FOXF1, PLS1, SESN2, SOX17, PSORS1C1, PPEF1, PPP3CA, DYNC1I2, ZBP1, VEGFB, CCK, MTRFR, AIM2, MGME1, GSAP, MAFG, EDEM1, GCNT1, TLK2,
SUMO2, COL12A1, SCAMP1, HTRA2, MAOA, ALG2, IGHV3-30, NPPB, P2RY2, PSENEN, FSCN2, CYB5R3, PPP1CB, TFAP4, RARA, SUZ12, RRAS2, CCDC88C, ADRB1, C3, IL15, P2RX7, COG6, CREG1, ALG8,
NEXN, CYSLTR2, MT-ATP8, LIPT1, CALU, CRIPTO, ATP6V0A2, CHN2, BLK, FPR2, SIN3A, PLS3, SLC20A1, H2BC26, GAMT, NCR3, XAB2, H2BC18, H2BC9, MAML1, H2BC5, PLEC, DPT, L1CAM, ROMO1,
CDIPT, KMT2B, FOXC2, HSD11B1, HHIP, FLOT1, CCNE2, ASCL2, H2BC1, CBX7, MYL2, ACE2, WNT7B, ELF4, SCX, HOXB5, P4HA2, E2F8, CERK, TFE3, GPC3, DAZL, LRPPRC, UTF1, SLC31A2,
DEK, NEDD9, MRAP, CTNS, PRLR, HLA-DRB4, STIM1, CBX8, SERPINA5, LDLRAD4, IL22RA1, ESD, RBCK1, PKD1, CUL9, RPS24, ATG12, RAP1B, RARRES2, CMSS1, UGCG, INTS14, ITPA, PTMS, SERAC1,
RCC1, DAPK1, DIO3, LIFR, RCN1, SAA1, CSTF2, PTPRF, SUMO3, LZTFL1, GCAT, HSP90AB1, EPSTI1, GPR132, NOTCH2, CLIP1, SH2D3A, H2BC7, H2BC4, RNGTT, DIAPH3, BIRC3, SEMA3A, MARS1, FLNB,
SH3BGRL3, EPB41, CD276, VDAC2, MMP19, SDF4, WNT11, TP53BP2, KLHL2, CCNC, PEG3, HAPLN1, AQP5, SLC31A1, FPR1, ADSL, PARD6A, IDH1, ETFA, GJB1, RFC2, SLC3A2, CYP24A1, SNHG12, WNT5B,
BMP5, NDUFAB1, B3GAT2, GFM1, RUNX1, ADD1, RGL3, GAST, GK, GNAS, EPYC, CYYR1, F7, CCR6, MAPK7, OTC, ETFB, SIRT2, ITCH, CCNA1, MEN1, EHD1, MPZ, ATG16L1, PURA,
PPP1R15A, UBE2I, NID2, PROS1, RPL5, RHOQ, FOXA2, H2AC14, H2AC7, H2AC12, PDXK, CD99, KDM2A, BRD2, H2AJ, MIXL1, NDUFS8, SRSF10, BIN1, CD81, TPBG, CLN6, MLYCD, TRAF5, NPR2,
AOC3, NEDD4, SULT1A1, H2AC17, H2AB1, H2AB2, H2AZ2, NAB2, TWIST2, HIPK2, CDON, H2AC11, PIERCE1, CCL19, DUS3L, SUOX, ADAMTS12, MAFB, DNAJA1, CCL1, CFLAR, SRPX2, ALG6, FZD1, NFKB2,
NKX2-5, CD47, PIK3R2, NECTIN2, TRPV1, SCCPDH, PEX5L, LPAR1, MGAT2, ABI3BP, SCD, HDLBP, SERPINF2, DDX21, SMC3, CITED2, SLC8A1, TACR1, TPR, LGALS7, IL33R, GRK2, FNTA, SYNE1, ZNF384,
POLI, TNS3, PDHX, MLF1, TPP2, PDE5A, CLMP, VASH1, PGRMC1, HIP1R, MATN1, GGT2P, PPP4C, PIM3, FANCG, NUDT16, APCS, VSX1, MTFMT, DAND5, CUL3, LEPR, STARD13, ATMIN, FSCN3,
LIPE, PLPP3, DCTD, CD5, MAP3K2, NDUFV1, ZKSCAN7, EFNB2, HSD17B2, MSRA, USF2, DPM1, PLCL1, RND3, PIAS1, GALNT6, FGD1, ICAM3, HIC1, NR4A1, FOXD3, FCGR2A, SHPRH, MCM9, CALB2,
OCM2, TOR3A, PAH, FGF20, MAP6, DUOX2, CENPB, EXT1, ATP5PO, FZD2, UBR1, COG4, PRMT1, COASY, SCGB1A1, MMP28, TIMM8A, BIRC2, ZNF423, ELP1, TIMM23, RTKN, KLF2, CSNK1D, HBD,
SPINK1, IL24, TXNRD1, TTC19, IL20RB, SIAH2, CEBPG, TMPRSS13, DNAJB9, MARCKSL1, EPC2, TOR2A, TMC6, COL8A1, SNED1, RFC4, KRT12, SENP1, SHC1, SELL, IFNGR1, COIL, NPY, ALCAM, UCP1,
E2F7, GDF7, SKIL, GLRX5, NUDT1, ALDH18A1, HNF1B, FDX2, RAPSN, TRAC, NUAK1, FDCSP, AHNAK, BBOX1, VCP, DYRK1B, DNAJC6, RBSN, GBA2, CENPF, LAMA3, HMGCS2, TOP2B, HLA-DRB5, FTO,
MPDU1, CIB1, DENR, PAPSS1, GNS, UMOD, TRPC6, PGAM2, PRKCZ, EGR3, PUS1, NR4A3, RPS4X, RIPK2, NLRC5, CNTN1, PFKP, HACD3, GGTA1P, XG, FBXO4, NMBR, NOTCH2NLA, PPARGC1A, PCSK2,
KLK11, SALL4, APC, TREX1, CMKLR1, CHPF, GLG1, KCNA5, S1PR1, FUT8, PPIA, STX8, ASPN, IL17C, IDH2, TOPBP1, CAPN7, MOCS1, UTRN, PLAA, CKS2, BAZ1A, ASXL1, HSPBP1, AMPH,
LGALS3BP, NDUFAF3, ZFP36L1, COG5, ATP5PB, RRM1, NTSR1, SLC23A2, KLKB1, MDH1, MXRA5, ACTC1, CCT7, RTN4, SGPL1, RAMP1, EPHX2, PEX10, CXCR1, CANT1, TNNI3, HPR, DSE, EPHA2, MYRF,
SOX6, B4GALT6, BPI, ARHGAP31, BAD, YWHAE, PODXL, DUX4L6, STAG1, PHB2, PRDM14, DBNL, IREB2, KTN1, PEX11G, GPER1, NOS1, PIDD1, ADAMTS10, SAMD3, MX2, PSIP1, PLP1, PGAM1, SNRPC,
KRT15, PLCD1, PKD2, TRIP6, PEX14, DMAP1, NEFM, TNFSF13B, NELL1, KRT17, ANXA7, SPINT1, LGALS9, PMFBP1, ELF5, ARHGAP18, TXNRD2, NSG2, LIPA, MOGS, RP9, USP1, SPRY4, DUOX1, PRMT7,
HDAC4, MMP15, NME2, KLF15, BID, GADD45G, GAB2, GOT1, ERF, NONO, TENM1, GLIS1, PER3, ST14, DUX4L8, TPO, OAS1, CNR1, BPGM, AP1S1, AICDA, DUSP16, PGM2, GANC, PANX1,
SEMA7A, PPP1R14A, PIK3R4, CHD4, CTHRC1, SETDB1, CENPC, SOX10, COPB2, GFI1, SLC39A8, NBPF10, MAFF, CCDC88A, SRRM2, CD33, SUMO1, SLC25A6, WNT10A, RAB1A, RAB40AL, CSPP1, MPG, EMILIN1, BOP1,
TSPAN4, PGM3, GBP2, PFKL, ZP2, SMARCAD1, FFAR2, TXLNG, SLC2A2, VAV3, IL17RA, AP1M2, MAN2A1, PCLAF, CD24, CD151, DVL3, SEPTIN2, RPS13, ANGPTL6, CUX1, POR, LTB4R, IFT43, SMG8,
PHYKPL, FAM180A, TCF20, DSG3, PRKAR2B, MYH10, H1-1, GRB7, KLK3, TPH1, TAL1, PHLDA1, IL31, PRDM16, TNR, LMBRD1, E2F6, CCL27, PLAUR, PRPS1L1, AKR1B1, CXCR6, TRAM2, TTR, MAP3K3,
GHRL, TIAL1, ATXN3, MAP9, AFF2, CNDP2, BSCL2, AK1, TCF7, OCM, PTGDR, ACTL6A, GLRA1, PERP, ANGPTL4, GOLPH3, HPD, YME1L1, PVR, MIR183, HBB, BLOC1S2, BEST1, DST, GJA5,
SPRY3, GPC4, ACLY, SLPI, CDK5, RFC5, EIF3A, YWHAB, IL20RA, SLC8A2, ANGPTL2, SAA2, GCGR, NTN1, TGFA, DYNC1H1, RASD1, KIF1C, CLEC2B, SMARCA5, CEP164, KRT75, PNKP, PER1, TACR2,
MIR25, IFI35, GARRE1, LRRC4B, ADIPOR2, MTHFD2, PTPRZ1, ARF1, SLC22A5, UROS, ALDH1A1, ACAT2, ATP6AP1, TRIM28, TNFAIP6, DENND3, CENPU, S100A13, EPS8L2, GDF15, GLIPR2, BAG1, DSG1, PTGIS, MPIG6B,
CORO1B, DAP, CLEC10A, GBP1, HS6ST1, MED21, STIP1, IL22, PCSK6, P2RY6, CTSH, CABIN1, FBXO5, FRG2, MYBL1, GLUL, ARID3B, NIN, SCARF1, CSNK1E, GLRX, HACL1, TMPRSS11D, HSD17B1, MICA,
PLCB1, PLSCR1, CCNG1, UACA, BCAP31, POLD1, CRABP1, TGFB1I1, CCDC8, COL11A1, CLCN5, FUCA2, ELAVL3, CKM, RETN, MAPKAPK5, INSC, NUP50P1, STRA6, S100A10, LMLN, GYPE, ALDH4A1, LAMA2, SELP,
EFNB1, ACVRL1, CALCR, RFC3, GPR150, PEX5, CLEC3A, RBM3, MINPP1, CYB5R4, NGDN, RAB8A, RAB24, ADAMTSL5, APRG1, CNTN5, CD83, PRDX6, PIK3CG, MPZL1, ANXA11, TIPARP, MAG, JAML, MACF1,
HSF4, GTF2I, NDUFA8, PNPT1, ST13, TRIO, PHF10, LALBA, SLC16A2, F12, DUSP5, IFNA16, DPM3, SATB2, CGN, PIM1, LRRIQ3, MTRF1, ABCC1, ZNF558, ENDOG, CLCF1, DKK2, GCLM, HSD17B6,
TWNK, OGDH, SLC41A2, PRRC2A, PGM5, PAX7, DCP2, PARG, IGF2BP1, FOLR2, KCNJ2, ITIH3, SLC7A11, PLA2G2D, NPAS2, CRYGS, BACH1, SEMA5A, NUP50, UCP2, MELTF, CLEC2A, DOT1L, DLST, AGPS,
ELK1, LIN9, PCOLCE2, YARS2, TRPC1, TTN, CTLA4, SLC27A2, CSGALNACT2, DCT, CBX2, TFCP2, WIF1, SIK1, CYP3A4, CST3, CPEB1, TLR6, DNPH1, SYNM, CARS1, CBX3, LPAR5, FNDC3B, SLC16A12,
TCF21, SGO1, SIRT7, BMP8B, RAN, MED23, VPS35, ARPP21, MBTPS2, PRKCH, CCR4, NASP, RPL35A, HCLS1, DEFB106B, CRADD, ZMIZ2, DPAGT1, PSME3, STUB1, IL17F, TMEM176A, RPL11, ANKRD49, RNF123,
ABCD4, EFEMP1, RLBP1, TLR8, KLF8, SORBS2, CHM, FYRD1, SOCS2, PHGDH, RPA2, LAMC1, MFAP4, DNM1, LMX1A, HES1, RXRA, NAGS, DHX58, TRMT10C, GANAB, COL11A2, SREBF2, NDUFA9, CDH9,
SAT1, CNOT2, CX3CR1, SLC25A18, IFI30, MFF, TIGAR, WEE1, PGP, NPAT, NKX2-1, RASA2, LGR5, ABL2, CD2, VPS26A, ATF1, ENPP1, CCNT1, RTN4R, ARFIP1, BCCIP, CYP11B1, CYP11B2, ECT2,
RTN4RL2, MAP3K12, SRPRA, UHRF1, CCKBR, RPSA, IFITM1, PDE12, EFCAB6, ZNF222, FDX1, SULT1A4, MMP26, SPATA13, SH3D19, NFYB, TMBIM6, PDCD6IP, UHRF2, ATP2C1, SYNCRIP, LRRC8C, TLCD3A, DNAJA3, RHO,
CYP21A2, FPGS, UGT1A6, PGAM5, TRIM16, MATN3, AEBP1, TCF12, SULT1A3, B9D1, ADRB3, GALNT12, STK17B, CD22, KLF12, GUCY1B2, GUCY1A2, ETF1, CHRM3, HNRNPK, ARHGEF2, ZNF74, UGT2B4, ATP2B4, ASAP1,
GTF2B, RSF1, MRPL37, PACSIN3, SEC14L1, TRPC7, NIBAN2, NCOA1, KCNJ11, DUSP8, PACSIN2, NOC3L, CHERP, ZFP36, POLR1E, METAP2, GNRHR, PABPC1, LPAR3, STAR, SNX2, MMRN2, ABCC8, PTPN6, VSIR,
TMEM143, SORT1, RPS10, CENPS, USP5, CHSY3, GLMP, NCOR1, KLRC3, ACACA, ENOX2, FUT1, IFNA6, BAIAP2L1, RAD23A, MMP21, GOLGA5, LAMA4, B3GNT6, SLC27A1, PPID, SVIL, TKTL1, CGB7, NRCAM
